# PMC4496176-oncotarget-06-8687-s003.xls-breast Down-Regulated-00790 Folate Biosynthesis 34

Organism: Homo sapiens
Source: Enrichr library Rummagene signatures
Set type: gene sets mined from supplementary tables of open-access papers
Resource: https://rummagene.com/

Labelled down (18):
PLXNA2 MAF FOXC1 YY1 PAX9 VDR PBX1 RUNX1 FOXA2 HES1 CEBPA GFI1B MEF2A ZIC1 MAZ DDIT3 NKX3-1 SOAT1

Study: PMC4496176
